Organism: Escherichia coli K-12
Source: Gene Ontology annotations
Aspect: molecular function
Evidence codes: IDA direct assay; IEA electronic annotation

Genes annotated directly (1):
- aas (fused 2-acylglycerophospho-ethanolamine acyltransferase/acyl-acyl carrier protein synthetase): enables, IDA PMID:378999; IEA

GO term: long-chain fatty acid [acyl-carrier-protein] ligase activity
Catalysis of the reaction: a long-chain fatty acid + ATP + holo-[ACP] = a long-chain fatty acyl-[ACP] + AMP + diphosphate. A long-chain fatty acid has an aliphatic tail containing 13 to 22 carbons.
Identifier: GO:0008922
Synonyms: acyl-ACP synthetase activity; long-chain fatty acid-[acyl-carrier-protein] ligase activity; long-chain-fatty-acid-[acyl-carrier protein] ligase activity; long-chain-fatty-acid-[acyl-carrier-protein] ligase activity; long-chain-fatty-acid-ACP ligase activity
Parent terms: is a fatty acid ligase activity
